resistance to chemicals: decreased (cycloheximide) (part 2 of 2)
Saccharomyces cerevisiae S288C, Saccharomyces Genome Database phenotype annotations

Parent terms: is a resistance to chemicals: decreased

Genes whose perturbation gives this phenotype, continued:
- SAC6: null, systematic mutation set, strong sensitivity PMID:14661025
- YML119W: null, systematic mutation set PMID:21179023
- VPS36: null, homozygous diploid, systematic mutation set, moderate growth defect PMID:16729036
- GCS1: null, systematic mutation set PMID:21179023
- HTL1: null, homozygous diploid, systematic mutation set, moderate growth defect PMID:16729036
- YMR075C-A: null, systematic mutation set PMID:20691087
- HAT2 (Hat2p): null, systematic mutation set PMID:21179023
- SUR2: null, systematic mutation set PMID:21179023
- MCK1: null, homozygous diploid, systematic mutation set, moderate growth defect PMID:16729036
- YGL072C: null, systematic mutation set, strong sensitivity PMID:14661025
- RPL35A: null, systematic mutation set PMID:20691087
- VMA8: null, homozygous diploid, systematic mutation set, moderate growth defect PMID:16729036
- YRF1-6: null, systematic mutation set PMID:20691087
- ELF1: null, homozygous diploid, systematic mutation set, moderate growth defect PMID:16729036
- EDC1: overexpression, classical genetics PMID:19682251
- AGP1: null, systematic mutation set PMID:21179023
- ECM22 (Ecm22p): null, systematic mutation set PMID:11943786; null, systematic mutation set PMID:20691087
- PDR3: null, classical genetics PMID:34753419
- OPI9: null, homozygous diploid, systematic mutation set, strong growth defect PMID:16729036
- ODC2 (mitochondrial 2-oxodicarboxylate carrier): null, systematic mutation set PMID:20691087
- PEP8: null, systematic mutation set PMID:21179023
- GAC1: null, systematic mutation set PMID:21179023
- ARV1: null, systematic mutation set PMID:20691087; null, systematic mutation set PMID:21179023
- RSC1: null, homozygous diploid, systematic mutation set, moderate growth defect PMID:16729036
- UBP6 (ubiquitin-specific protease UBP6): null, homozygous diploid, systematic mutation set, strong growth defect PMID:16729036; null, systematic mutation set PMID:21179023
- GGA1: null, systematic mutation set PMID:21179023
- GTA1: null, systematic mutation set PMID:21179023
- DUR3: null, systematic mutation set PMID:20691087
- CSF1: null, homozygous diploid, systematic mutation set, strong growth defect PMID:16729036
- CDC40: null, homozygous diploid, systematic mutation set, moderate growth defect PMID:16729036
- OLA1: null, classical genetics PMID:24535059
- VRP1: null, systematic mutation set PMID:21179023
- HRD1: null, systematic mutation set PMID:21179023
- TMC1: overexpression, classical genetics PMID:27226598
- WHI3 (mRNA-binding protein WHI3): null, classical genetics PMID:11290704; null, classical genetics, mutant is sensitive to translation elongation inhibitors PMID:23770701
- SAS3: null, systematic mutation set PMID:21179023
- JJJ3: null, classical genetics PMID:22851130
- PLM2: null, systematic mutation set PMID:20691087
- MUM2: null, systematic mutation set PMID:21179023
- PPH21: null, systematic mutation set PMID:21179023
- VMA3: null, homozygous diploid, systematic mutation set, moderate growth defect PMID:16729036
- NGG1 (histone acetyltransferase NGG1): null, homozygous diploid, systematic mutation set, strong growth defect PMID:16729036
- SLI15: null, systematic mutation set PMID:20691087
- RPB9: null, classical genetics PMID:12395202
- PFK26: null, systematic mutation set PMID:20691087
- VMR1: null, classical genetics PMID:20846144
- CCE1 (cruciform cutting endonuclease): null, systematic mutation set PMID:20691087
- CHS1: null, systematic mutation set PMID:20691087
- TRM2: null, classical genetics PMID:39159370
- TAN1 (putative tRNA acetyltransferase): null, homozygous diploid, systematic mutation set, moderate growth defect PMID:16729036
- NOP16: null, systematic mutation set PMID:21179023
- ADA2: null, homozygous diploid, systematic mutation set, strong growth defect PMID:16729036
- UBA4: null, systematic mutation set PMID:21179023
- ASF1: null, homozygous diploid, systematic mutation set, strong growth defect PMID:16729036
- UBP13: null, systematic mutation set PMID:21179023
- RLM1: null, systematic mutation set PMID:20691087
- JJJ2: null, classical genetics PMID:22851130
- OSH3: null, heterozygous diploid, systematic mutation set PMID:14718172
- UBI4: null, systematic mutation set PMID:21179023; null, classical genetics, sensitive to stress, including cycloheximide PMID:40992376
- RTT103: null, systematic mutation set PMID:21179023
- APQ12: null, systematic mutation set, strong sensitivity PMID:14661025; null, systematic mutation set PMID:21179023
- YKU70 (ATP-dependent DNA helicase YKU70): null, systematic mutation set PMID:20691087
- PGD1: null, homozygous diploid, systematic mutation set, moderate growth defect PMID:16729036
- RTT101: null, systematic mutation set PMID:21179023
- TLD1 (triglyceride-associated lipolysis regulator TLD1): null, classical genetics PMID:24535059; null, classical genetics PMID:32295440; null, classical genetics PMID:34482605
- VPS60: null, homozygous diploid, systematic mutation set, moderate growth defect PMID:16729036
- ASK10: null, systematic mutation set PMID:21179023
- RIC1: null, systematic mutation set PMID:21179023
- ULS1 (translocase ULS1): null, systematic mutation set PMID:21179023
- BDF2 (Bdf2p): null, systematic mutation set PMID:21179023
- VPS65: null, homozygous diploid, systematic mutation set, strong growth defect PMID:16729036
- CLN3: null, homozygous diploid, systematic mutation set, moderate growth defect PMID:16729036
- RAD6: null, homozygous diploid, systematic mutation set, strong growth defect PMID:16729036
- YLR124W: null, systematic mutation set PMID:20691087
- ERV14: null, systematic mutation set PMID:21179023
- SKI2: null, systematic mutation set PMID:20691087; null, systematic mutation set PMID:21179023
- SIR4: null, systematic mutation set PMID:21179023
- TAF14: null, homozygous diploid, systematic mutation set, moderate growth defect PMID:16729036
- VPS21 (Rab family GTPase VPS21): null, homozygous diploid, systematic mutation set, moderate growth defect PMID:16729036
- AGE2: null, systematic mutation set PMID:21179023
- YOR343C: null, systematic mutation set PMID:20691087
- BFR1: null, homozygous diploid, systematic mutation set, moderate growth defect PMID:16729036
- SIN3: null, classical genetics PMID:11306585; null, systematic mutation set, strong sensitivity PMID:14661025
- RTK1: null, systematic mutation set PMID:21179023
- YNL190W: null, systematic mutation set PMID:20691087
- RTT106: null, large-scale survey PMID:10407277; null, systematic mutation set PMID:21179023
- SGN1: null, systematic mutation set PMID:21179023
- SFP1: reduction of function, classical genetics PMID:19328065
- PHO84: null, systematic mutation set PMID:21179023
- RQC2: null, classical genetics PMID:20691087; null, systematic mutation set PMID:20691087
- YGL214W: null, systematic mutation set PMID:20691087; null, homozygous diploid, systematic mutation set PMID:24360837
- STB1: null, systematic mutation set PMID:21179023
- SLX9: null, classical genetics PMID:17018574
- FPR3: null, classical genetics PMID:17697349
- SYS1 (Sys1p): null, systematic mutation set PMID:21179023
- NPT1: null, systematic mutation set PMID:21179023
- TMA23: null, classical genetics PMID:17697349
- VMA22: null, systematic mutation set, strong sensitivity PMID:14661025; null, homozygous diploid, systematic mutation set, moderate growth defect PMID:16729036
- YNL324W: null, homozygous diploid, systematic mutation set, strong growth defect PMID:16729036
- MBF1: null, systematic mutation set, strong sensitivity PMID:14661025; null, homozygous diploid, systematic mutation set, moderate growth defect PMID:16729036; null, homozygous diploid, systematic mutation set PMID:24360837
- RIF1: null, systematic mutation set PMID:21179023
- HHF2: null, systematic mutation set PMID:21179023
- YDR442W: null, homozygous diploid, systematic mutation set, moderate growth defect PMID:16729036
- EFT2: null, heterozygous diploid, systematic mutation set PMID:14718172; reduction of function, classical genetics PMID:33355653
- CPR6: null, systematic mutation set PMID:21179023
- PER1: null, systematic mutation set PMID:21179023
- HER1: null, systematic mutation set PMID:20691087
- ERG4 (delta(24(24(1)))-sterol reductase): null, systematic mutation set, strong sensitivity PMID:14661025; null, homozygous diploid, systematic mutation set, strong growth defect PMID:16729036; null, classical genetics PMID:19118519
- RRD1: null, classical genetics PMID:10660069; null, systematic mutation set PMID:20691087
- ARP8: null, systematic mutation set PMID:21179023
- DFP4: null, systematic mutation set PMID:20691087
- MSA2: null, systematic mutation set PMID:20691087
- HST2: overexpression, classical genetics PMID:17110954
- ERV46 (retrograde cargo receptor ERV46): null, systematic mutation set PMID:21179023
- SOK2: null, homozygous diploid, systematic mutation set, moderate growth defect PMID:16729036
- TAT1: null, systematic mutation set PMID:21179023
- TCP1: reduction of function, classical genetics PMID:16413483
- OCA1: null, systematic mutation set PMID:21179023
- CLC1: null, homozygous diploid, systematic mutation set, moderate growth defect PMID:16729036
- IES2: null, large-scale survey PMID:10407277
- SSZ1: null, classical genetics PMID:16413483
- REF2: null, homozygous diploid, systematic mutation set, strong growth defect PMID:16729036
- CLA4: null, systematic mutation set, strong sensitivity PMID:14661025; null, systematic mutation set PMID:21179023
- SRB5: null, classical genetics PMID:12395202
- SPT3: null, homozygous diploid, systematic mutation set, moderate growth defect PMID:16729036
- APS2: null, systematic mutation set PMID:20691087
- ARO5: null, systematic mutation set PMID:20691087
- DOA1: null, systematic mutation set, strong sensitivity PMID:14661025; null, systematic mutation set PMID:20691087; null, systematic mutation set PMID:21179023
- OPY2: null, systematic mutation set PMID:20691087
- RIM13: null, systematic mutation set PMID:21179023
- RSC2: null, systematic mutation set, strong sensitivity PMID:14661025
- NEW1: null, systematic mutation set PMID:21179023
- NIP100: null, heterozygous diploid, systematic mutation set PMID:14718172; null, systematic mutation set PMID:20691087
- PPH3: null, systematic mutation set, moderate sensitivity PMID:14661025
- SUM1: null, systematic mutation set PMID:21179023
- LSM6: null, homozygous diploid, systematic mutation set, moderate growth defect PMID:16729036
- SCS7: null, systematic mutation set, strong sensitivity PMID:14661025
- PBP1: null, systematic mutation set PMID:21179023
- STE20 (mitogen-activated protein kinase kinase kinase kinase STE20): null, systematic mutation set PMID:21179023
- HHO1: null, systematic mutation set PMID:21179023
- CGR1: null, classical genetics PMID:17697349
- SSA1: reduction of function, classical genetics PMID:16413483
- VMA16: null, systematic mutation set, strong sensitivity PMID:14661025; null, homozygous diploid, systematic mutation set, moderate growth defect PMID:16729036
- SHP1: null, homozygous diploid, systematic mutation set, strong growth defect PMID:16729036
- FUN30: null, systematic mutation set PMID:21179023
- RPS29A: null, systematic mutation set PMID:20691087
- STO1: null, classical genetics PMID:22072789
- YNL184C: null, systematic mutation set PMID:20691087
- AIM3: null, systematic mutation set PMID:21179023
- FYV4: null, homozygous diploid, systematic mutation set, strong growth defect PMID:16729036
- HMT1: null, systematic mutation set PMID:21179023
- VPH2: null, systematic mutation set, strong sensitivity PMID:14661025; null, homozygous diploid, systematic mutation set, moderate growth defect PMID:16729036
- TUF1: null, systematic mutation set PMID:20691087
- SKI8: null, systematic mutation set PMID:21179023
- MMS22: null, homozygous diploid, systematic mutation set, moderate growth defect PMID:16729036; null, systematic mutation set PMID:21179023
- SIP5: null, systematic mutation set PMID:20691087
- KDX1: null, heterozygous diploid, systematic mutation set PMID:14718172
- YPL182C: null, homozygous diploid, systematic mutation set, moderate growth defect PMID:16729036; null, systematic mutation set PMID:20691087
- CTI6: null, homozygous diploid, systematic mutation set, moderate growth defect PMID:16729036
- BMH1: null, systematic mutation set PMID:20691087; null, systematic mutation set PMID:21179023; null, classical genetics PMID:22785534
- YPL150W: null, systematic mutation set PMID:21179023
- ARP5: null, homozygous diploid, systematic mutation set, strong growth defect PMID:16729036
- TLG2: null, large-scale survey PMID:10407277; null, systematic mutation set PMID:21179023
- RBP95: null, classical genetics PMID:17697349
- AKR1: null, homozygous diploid, systematic mutation set, strong growth defect PMID:16729036
- ORM2: null, systematic mutation set PMID:21179023
- IRC23: null, classical genetics PMID:32295440; null, classical genetics PMID:34482605
- YOL050C: null, homozygous diploid, systematic mutation set, moderate growth defect PMID:16729036
- SPT20: null, homozygous diploid, systematic mutation set, strong growth defect PMID:16729036
- RVS161: null, systematic mutation set, strong sensitivity PMID:14661025; null, homozygous diploid, systematic mutation set, strong growth defect PMID:16729036
- RXT2: null, classical genetics PMID:16275642; null, systematic mutation set PMID:20691087
- PSY2: null, systematic mutation set PMID:21179023
- SPB1: conditional, classical genetics, permissive temperature (30°C) PMID:2673535
- RTF1: null, classical genetics PMID:12395202; null, homozygous diploid, systematic mutation set, strong growth defect PMID:16729036
- BUD14: null, systematic mutation set PMID:21179023
- CDC73: null, classical genetics PMID:12395202; null, homozygous diploid, systematic mutation set, moderate growth defect PMID:16729036
- RPL8A: null, homozygous diploid, systematic mutation set, moderate growth defect PMID:16729036
- ERG6: null, systematic mutation set, strong sensitivity PMID:14661025; null, classical genetics PMID:19118519; null, systematic mutation set PMID:21179023
- SPR28: null, systematic mutation set PMID:20691087
- IPK1: null, classical genetics PMID:18724935; null, systematic mutation set PMID:21179023
- RPL35B: null, homozygous diploid, systematic mutation set, moderate growth defect PMID:16729036
- YAP1: null, classical genetics PMID:8182076; null, classical genetics PMID:1878996; null, systematic mutation set PMID:21179023
- SUP2: conditional, classical genetics PMID:24173416
- SWI3 (Swi3p): null, homozygous diploid, systematic mutation set, moderate growth defect PMID:16729036; null, systematic mutation set PMID:21179023; reduction of function, systematic mutation set PMID:34663920
- GET2: null, homozygous diploid, systematic mutation set, moderate growth defect PMID:16729036
- NPR3: null, systematic mutation set PMID:20691087
- GRX7: null, systematic mutation set PMID:20691087
- HAT1: null, systematic mutation set PMID:21179023
- ERG5 (C-22 sterol desaturase): null, systematic mutation set PMID:21179023
- BDF1: null, homozygous diploid, systematic mutation set, moderate growth defect PMID:16729036
- GYP1: null, systematic mutation set PMID:21179023
- RCR2: null, systematic mutation set PMID:20691087
- YIP4: null, systematic mutation set PMID:20691087
- YPR195C: null, systematic mutation set PMID:20691087
- VAC7: null, large-scale survey PMID:10407277
- JLP2: null, systematic mutation set PMID:20691087; null, homozygous diploid, systematic mutation set PMID:24360837
- NVJ2: null, systematic mutation set PMID:21179023; reduction of function, systematic mutation set PMID:34663920
- YNR048W: null, homozygous diploid, effect is slight PMID:12842877
- ATG42: null, systematic mutation set PMID:20691087
- RDS3: null, systematic mutation set PMID:11943786
- RTG3: null, systematic mutation set PMID:21179023
- PPZ1: null, systematic mutation set PMID:21179023
- SWI4 (SBF complex DNA-binding subunit SWI4): null, homozygous diploid, systematic mutation set, strong growth defect PMID:16729036; reduction of function, systematic mutation set PMID:34663920
- ASE1: null, systematic mutation set PMID:21179023
- POP2: null, homozygous diploid, systematic mutation set, moderate growth defect PMID:16729036
- AKR2: null, systematic mutation set PMID:21179023
- ERP4: null, systematic mutation set PMID:20691087
- ECM10: null, systematic mutation set PMID:20691087
- DEP1: null, systematic mutation set, strong sensitivity PMID:14661025; null, homozygous diploid, systematic mutation set, strong growth defect PMID:16729036; null, classical genetics PMID:18205807
- REC104: null, systematic mutation set PMID:21179023
- IOC3: null, systematic mutation set PMID:21179023
- YGR164W: null, homozygous diploid, systematic mutation set, moderate growth defect PMID:16729036
- PAF1: null, classical genetics PMID:12395202; null, homozygous diploid, systematic mutation set, strong growth defect PMID:16729036; null, systematic mutation set PMID:20691087
- UBC4: null, classical genetics PMID:16118187; null, systematic mutation set PMID:21179023
- YBR116C: null, systematic mutation set PMID:20691087
- BSC5 (Bsc5p): null, systematic mutation set PMID:20691087
- MUS81 (Mus81p): null, systematic mutation set PMID:21179023
- IES6 (Ies6p): null, systematic mutation set, strong sensitivity PMID:14661025; null, homozygous diploid, systematic mutation set, strong growth defect PMID:16729036; null, systematic mutation set PMID:20691087
- GNT1: null, systematic mutation set PMID:20691087
- RPP1A: null, homozygous diploid, systematic mutation set, moderate growth defect PMID:16729036
- CLB4: null, systematic mutation set PMID:21179023
- KEL1: null, systematic mutation set PMID:21179023
- UAF30: null, systematic mutation set PMID:20691087
- ARL1: null, systematic mutation set PMID:21179023
- MYO5: null, systematic mutation set PMID:21179023; reduction of function, systematic mutation set PMID:34663920
- PEX22: null, systematic mutation set PMID:21179023
- EFM3: null, classical genetics PMID:25231983
- FPK1: null, systematic mutation set PMID:21179023
- YOR186W: null, systematic mutation set PMID:20691087
- RPP1B: null, homozygous diploid, systematic mutation set, moderate growth defect PMID:16729036
- ROX3: null, homozygous diploid, systematic mutation set, moderate growth defect PMID:16729036
- ANT1: null, systematic mutation set PMID:20691087
- YPT11: null, systematic mutation set PMID:20691087
- PMT1: null, systematic mutation set PMID:21179023
- POL4: null, systematic mutation set PMID:21179023
- STM1: overexpression, classical genetics PMID:40315826
- GTR1: null, systematic mutation set PMID:20691087
- SIR1: null, systematic mutation set PMID:21179023
- SLP1 (Slp1p): null, classical genetics PMID:17697349
- KRE28: null, homozygous diploid, systematic mutation set, moderate growth defect PMID:16729036
- VMA11 (H(+)-transporting V0 sector ATPase subunit c'): null, homozygous diploid, systematic mutation set, moderate growth defect PMID:16729036
- MMS4: null, systematic mutation set PMID:21179023
- YLR235C: null, systematic mutation set PMID:20691087
- LOS1: null, systematic mutation set PMID:21179023
- CKA1: null, systematic mutation set PMID:21179023
- IRE1: null, systematic mutation set PMID:21179023
- RPL19A: reduction of function, classical genetics PMID:27038511
- HBT1: null, systematic mutation set PMID:21179023
- GIS1: null, systematic mutation set PMID:21179023
- LEA1: null, homozygous diploid, systematic mutation set, strong growth defect PMID:16729036; null, systematic mutation set PMID:21179023
- APM4: null, systematic mutation set PMID:21179023
- RAD5: null, systematic mutation set PMID:21179023
- ENV11: null, systematic mutation set PMID:20691087
- WHI4: null, systematic mutation set PMID:21179023
- EOS1: null, homozygous diploid, systematic mutation set, moderate growth defect PMID:16729036
- HAP5: null, systematic mutation set PMID:21179023
- TSL1: null, systematic mutation set PMID:21179023
- NUT1: null, classical genetics PMID:19057509; null, systematic mutation set PMID:21179023
- GCN20: null, systematic mutation set PMID:21179023
- YDR433W: null, homozygous diploid, systematic mutation set, strong growth defect PMID:16729036
- PIL1: reduction of function, systematic mutation set PMID:34663920
- SNT1: null, systematic mutation set PMID:21179023
- NUP188: null, systematic mutation set, strong sensitivity PMID:14661025; null, homozygous diploid, systematic mutation set, strong growth defect PMID:16729036
- RTN2: null, systematic mutation set PMID:20691087
- ITC1: null, systematic mutation set PMID:21179023
- PHO23: null, classical genetics PMID:11306585; null, systematic mutation set, strong sensitivity PMID:14661025; null, classical genetics PMID:16275642; 2 more
- GCN5: null, homozygous diploid, systematic mutation set, strong growth defect PMID:16729036; overexpression, classical genetics, graded, linear decrease in growth rate with increasing expression levels PMID:22558379
- DNF1: null, systematic mutation set PMID:21179023
- THR1: null, systematic mutation set PMID:21179023
- YGL081W: null, systematic mutation set PMID:21179023
- DGK1: null, systematic mutation set PMID:21179023
- YOR072W: null, systematic mutation set PMID:20691087
- SWA2: null, classical genetics PMID:22851130
- SIW14: null, systematic mutation set PMID:21179023
- LHP1: reduction of function, systematic mutation set PMID:34663920
- ELO2: null, homozygous diploid, systematic mutation set, moderate growth defect PMID:16729036
- YPR077C: null, systematic mutation set PMID:20691087
- GAT3: null, classical genetics PMID:34753419
- CTF4: null, homozygous diploid, systematic mutation set, moderate growth defect PMID:16729036; null, systematic mutation set PMID:21179023
- YGR226C: null, large-scale survey PMID:10407277
- URB1: reduction of function, classical genetics PMID:15208443
- CLN2: null, systematic mutation set PMID:21179023
- ISC1: null, systematic mutation set, strong sensitivity PMID:14661025
- SIZ1: null, systematic mutation set PMID:21179023
- MOG1: null, homozygous diploid, systematic mutation set, strong growth defect PMID:16729036
- EAF6: null, systematic mutation set PMID:21179023
- HAL9: null, systematic mutation set PMID:11943786
- AIM4: null, homozygous diploid, systematic mutation set, moderate growth defect PMID:16729036
- CTK1: repressible, classical genetics, cycloheximide inhibits translation already compromised by a mutant defective in coding fidelity PMID:17545469; null, systematic mutation set PMID:21179023
- YPR130C: null, systematic mutation set PMID:20691087
- TEF4: null, systematic mutation set PMID:21179023
- BST1: null, systematic mutation set PMID:21179023
- PHO86: null, systematic mutation set PMID:21179023
- KRE1: null, homozygous diploid, systematic mutation set, moderate growth defect PMID:16729036; null, systematic mutation set PMID:21179023
- LGE1: null, homozygous diploid, systematic mutation set, strong growth defect PMID:16729036; null, systematic mutation set PMID:20691087
- FAR1: null, systematic mutation set PMID:21179023
- PUF6: null, systematic mutation set PMID:21179023
- SNI445: null, classical genetics PMID:17697349
- VAC14: null, homozygous diploid, systematic mutation set, strong growth defect PMID:16729036
- RTT102: null, systematic mutation set PMID:21179023
- SNF1 (AMP-activated serine/threonine-protein kinase catalytic subunit SNF1): null, homozygous diploid, systematic mutation set, moderate growth defect PMID:16729036
- SLM3: null, systematic mutation set PMID:21179023
- YNL040W: null, classical genetics PMID:24535059; null, classical genetics, decreased resistance to cycloheximide, an inhibitor of translation elongation; overexpression of Ala PMID:38869066
- SDC1: null, systematic mutation set PMID:21179023
- SLM1: null, systematic mutation set PMID:21179023
- RPT4: conditional, classical genetics, L231R substitution encoded in rpt4-(sug2-13) is within the Walker A nucleotide-binding motif PMID:11152478
- EFM2: null, classical genetics PMID:25231983
- HCR1: null, systematic mutation set PMID:21179023
